Organism: Homo sapiens
Source: HGNC gene groups

Members (7):
SF3B4, SF3B6, SF3B5, SF3B1, PHF5A, SF3B3, SF3B2

Gene group: SF3b complex
SF3b is a multi-protein complex which recognizes the branch point adenosine of pre-mRNA as part of a larger U2 snRNP or U11/U12 di-snRNP in the dynamic spliceosome machinery. References: PMID:27618338, PMID:12738865, PMID:28541300, PMID:28087715.
Identifier: HGNC group 1517
Parent terms: subgroup of U2 small nuclear ribonucleoprotein; subgroup of U11/U12 di-snRNP
